# Hereditary renal hypouricemia

Organism: Homo sapiens
Source: Orphanet rare diseases and associated genes

A genetic renal tubular disorder characterized by urinary urate wasting that typically leads to asymptomatic hypouricemia and predisposes to urolithiasis and exercise-induced acute renal failure (EIARF).

Associated genes (2):
- SLC22A12 (solute carrier family 22 member 12): disease-causing germline mutation(s) (loss of function), PMID:21148271 PMID:23386035
- SLC2A9 (solute carrier family 2 member 9): disease-causing germline mutation(s) (loss of function), PMID:19926891 PMID:21810765

Identifier: ORPHA:94088
Parent terms: is a Genetic renal tubular disease; is a Rare renal tubular disease; is a Rare disorder potentially indicated for kidney transplant
